# MP_FAILURE_OF_BONE_OSSIFICATION

Organism: Mus musculus
Source: MSigDB 2026.2.Mm, Mammalian Phenotype Ontology

failure to initiate or a block in the process of the formation of bone or of a bony substance, or the conversion of fibrous tissue or of cartilage into bone or a bony substance

Members (15):
- Fgfr3 (fibroblast growth factor receptor 3)
- Foxc1 (forkhead box C1)
- Gli3 (GLI-Kruppel family member GLI3)
- Hdac8 (histone deacetylase 8)
- Hhat (hedgehog acyltransferase)
- Mef2c (myocyte enhancer factor 2C)
- Memo1 (mediator of cell motility 1)
- Nsd2 (nuclear receptor binding SET domain protein 2)
- Ostm1 (osteopetrosis associated transmembrane protein 1)
- Pds5a (PDS5 cohesin associated factor A)
- Phospho1 (phosphatase, orphan 1)
- Sh3pxd2b (SH3 and PX domains 2B)
- Slc13a4 (solute carrier family 13 (sodium/sulfate symporters), member 4)
- Sp7 (Sp7 transcription factor 7)
- Trip11 (thyroid hormone receptor interactor 11)

Exact source: MP:0008274
